Organism: Homo sapiens
Source: miEAA, miRWalk Diseases mature

microRNAs (1):
hsa-miR-1-3p

microRNA set: Arrhythmias Cardiac
